# inferior ventral body commissure

Organism: Drosophila melanogaster
Source: Alliance of Genome Resources curated wild-type expression

Commissure of the adult brain located anterior and ventral of the fan-shaped body which connects left and right ventral bodies.

Genes expressed here (1):
- NaCP60E (Na channel protein 60E): (adult stage, immunohistochemistry) PMID:12488978

Identifier: FBbt:00007079
Synonyms: I v bo con; inferior ventral body connective; VAC4
Parent terms: is a brain commissure; part of adult cerebral ganglion
